Organism: Homo sapiens
Source: Harmonizome dataset GO Biological Process Annotations
Set type: biological process
Association: gene-biological process associations from curated gene annotations
Measurement: association by literature curation

Genes (12):
ADA ADA2 APRT GART GMPS HPRT1 MAPDA PAICS PPAT PRPS1 PRTFDC1 SHMT1

Set: purine nucleobase biosynthetic process
The chemical reactions and pathways resulting in the formation of purine nucleobases, one of the two classes of nitrogen-containing ring compounds found in DNA and RNA, which include adenine and guanine. (Gene Ontology, GO_0009113)
Link: http://amigo.geneontology.org/amigo/term/GO:0009113
